# Polycythemia vera

Organism: Homo sapiens
Source: Enrichr library Rare Diseases AutoRIF Gene Lists
Set type: genes associated with a disease
Resource: https://amp.pharm.mssm.edu/geneshot/

Genes (110):
ANG, C3, MPO, BID, TG, SRC, SOCS1, STAT1, TGFB1, G6PD, TP53, MDM2, BOLL, NFE2, APC, BCL2L1, CD63, MTOR, EZH2, FIP1L1, IGF1R, PDGFRB, CD68, C2, PDGFRA,
PTPN11, FLT3, MVD, ABL1, FAS, MYB, IDH1, JAK3, PF4, BAD, CD34, CRP, EPOR, IKZF1, SH2B3, TYK2, JAK2, EPO, GALE, PIM1, HPRT1, CBL, GPI, HMGA2, F3,
CAD, CD36, MYC, SOCS3, RUNX1, MTHFR, MIP, ASXL1, IDH2, SRSF2, CDKN2A, TTPA, SF3B1, CDKN1B, GATA1, RARS1, FGFR1, TET2, CD38, CALR, JAK1, MAL, BCR, NF1, MPL,
DNMT3A, CD33, VWF, STAT3, U2AF1, IL3, AGA, PIP, VHL, CSF3R, CXCR4, KIT, HP, ARHGEF1, PTH, CD4, ACE, ETV6, CD14, CD59, GAN, CIC, TERT, SCT, TNF,
ELN, CEL, TF, MAG, BCAM, TPO, ABO, ITCH, REN, CD177
